GO term: citrate transport
Species: Xenopus tropicalis
Database: Gene Ontology annotations
Description: The directed movement of citrate, 2-hydroxy-1,2,3-propanetricarboxylate, into, out of or within a cell, or between cells, by means of some agent such as a transporter or pore.
Identifier: GO:0015746
Parent terms: is a tricarboxylic acid transport
Child terms with annotated genes: mitochondrial citrate transmembrane transport (1)
Aspect: biological process
Evidence codes: IBA biological aspect of ancestor

Genes annotated directly (3):
- sfxn5 (sideroflexin 5): involved in, IBA
- slc13a3 (solute carrier family 13 (sodium-dependent dicarboxylate transporter), member 3): involved in, IBA
- slc13a5 (solute carrier family 13 member 5): involved in, IBA

Further genes annotated to more specific terms (1):
- slc25a1 (solute carrier family 25 member 1)
